# Dyschromatosis symmetrica hereditaria 1

Organism: Homo sapiens
Source: Enrichr library Rare Diseases AutoRIF ARCHS4 Predictions
Set type: genes associated with a disease
Resource: https://amp.pharm.mssm.edu/geneshot/

Genes (200):
MYH9 DIAPH1 PKP3 XAB2 GCN1 SBNO2 SCAF1 LAMB3 GPR87 CIC TCF20 CNOT3 GAK U2AF2 TRIM28 SDC1 ISY1-RAB43 INTS1 ARHGEF11 GALNT2 RAB35 ELF4 VAV2 LIMK2 DCAF15
PRPF8 SACK1H NUP210 POLG SND1 TBC1D9B SEC24C DNM2 POM121 SART1 TAF15 KRT6B KHNYN SLC4A2 ERGIC1 KRT17 SBF1 TMEM63B GNB2 WDR81 EIF4H PHRF1 CAPNS1 JUP ZDHHC5
CPSF7 HDLBP KDM2A PSMD3 TMBIM1 NOMO1 SEC61A1 MOGS TNS4 CLCA2 ADGRF4 REXO1 P4HB TKT SHC1 ACTN4 ABCC1 SDF4 ANKRD52 TMEM259 MYBBP1A PLCH2 PRRC2A PTBP1 BLTP2
CLPTM1 KRT75 KRT6A NUMA1 TNIP1 PES1 TRIM29 EIF4G1 BAZ2A LDB1 PRPF19 HNRNPL GJB5 LAD1 SZRD1 YKT6 FLNB BAG6 NOP9 PPP6R1 HTT MICALL1 CDH3 CLTB HELZ2
FGFBP1 APH1A OGFR SERINC2 POLR2A RUSF1 TAOK2 FAM120A EIF3B PLEKHM2 TRIM25 PCNX3 CCAR2 CHTF8 ATXN2L USP5 SMARCD2 CSNK1G2 SRRM2 SREBF2 TRAPPC10 LRRC59 CNOT12 NFE2L1 ANAPC2
MAPKAPK2 BCL9L GJB3 INPPL1 CCDC71 COL17A1 ZC3H7B UPF1 RPS6KA4 PTPN1 CMTR1 KRT14 KDM5C GRINA NFKB2 UBE2Z USP19 CAPN1 TRAF7 CLUH NELFB UBA1 SFN NECTIN1 HNRNPUL2-BSCL2
AKT1 SH3BP5L CHPF2 SEPTIN9 ATP13A1 SENP3 IGF2R FAT2 FURIN GANAB ERF ACIN1 HIRA PLXNB2 SUPT6H FLII MINK1 NACC1 ANXA8 HDGF GATAD2A LAMC2 ARHGEF2 ANXA8L1 BSG
CHMP4B SMG5 SLC7A5 ADAM15 DNAJC5 PIEZO1 ITPR3 RPTOR PKM KLF16 HNRNPUL1 IRF6 MARK2 PTHLH GJB2 MTA2 SERPINB5 CHD3 KLF13 PTPA TRRAP SEC16A SYMPK IRAK1 ATXN7L3
